Organism: Sus scrofa
Source: Gene Ontology annotations
Aspect: cellular component
Evidence codes: IEA electronic annotation

Genes annotated directly (1):
- SNAP29 (synaptosome associated protein 29): located in, IEA

GO term: ciliary pocket membrane
That part of the plasma membrane found in the ciliary pocket (also called flagellar pocket).
Identifier: GO:0020018
Synonyms: cilial pocket membrane; cilium pocket membrane; flagellar pocket membrane
Parent terms: is a ciliary membrane; part of ciliary pocket
